ZNF75D
Homo sapiens, Harmonizome dataset Pathway Commons Protein-Protein Interactions

zinc finger protein 75D. This gene encodes a protein that likely functions as a transcription factor. The protein, which belongs to the ZNF75 family, includes an N-terminal SCAN domain, a KRAB box, and five C2H2-type zinc finger motifs. Another functional gene belonging to this family is located on chromosome 16, while pseudogenes have been identified on chromosomes 11 and 12. Alternative splicing results in multiple transcripts variants. [provided by RefSeq, Jun 2010] (NCBI Entrez Gene Database, 7626)

Link: http://www.ncbi.nlm.nih.gov/gene/7626
Set type: interacting protein
Association: protein-protein associations from low-throughput or high-throughput protein-protein interaction data
Measurement: association by data aggregation

Genes (1):
UBC
